Gene set: semicircular canal
Species: Danio rerio
Database: FishEnrichr library Anatomy GeneRIF Predicted zscore
Set type: genes predicted for the term from their co-expression with genes already linked to it

Genes (47):
kremen1, fbln1, mmp11a, rbp4, klf6a, cdo1, cemip2, bmp2a, itga8, angptl2b, fgfrl1b, net1, gpx4a, twist3, ttpa, hmgcs1, cdon, osr1, sox21a, foxa2, and1, thbs4b, shbg, cldnb, leg1.1,
gli2a, cd2ap, hmcn2, cfl1l, scarb2a, met, cav1, yap1, and2, crabp2a, mmp2, tp63, sparc, lum, dlx3b, vcanb, slc2a2, fgf10a, ism1, jupa, enc3, rpl36
